Organism: Homo sapiens
Source: Human Phenotype Ontology gene annotations
Further genes annotated only to more specific terms: 2452

Genes with this phenotype in their diseases (22):
- TRAF3IP2 (TRAF3 interacting protein 2): Chronic mucocutaneous candidiasis (ORPHA:1334, very frequent)
- CPLX1 (complexin 1): Wolf-Hirschhorn syndrome (ORPHA:280, very frequent)
- NSD2 (nuclear receptor binding SET domain protein 2): Wolf-Hirschhorn syndrome (ORPHA:280, very frequent)
- IL17F (interleukin 17F): Chronic mucocutaneous candidiasis (ORPHA:1334, very frequent)
- AR (androgen receptor): Kennedy disease (OMIM:313200)
- NELFA (negative elongation factor complex member A): Wolf-Hirschhorn syndrome (ORPHA:280, very frequent)
- LETM1 (leucine zipper and EF-hand containing transmembrane protein 1): Wolf-Hirschhorn syndrome (ORPHA:280, very frequent)
- IGF1 (insulin like growth factor 1): Growth delay due to insulin-like growth factor type 1 deficiency (ORPHA:73272, frequent)
- JRK (Jrk helix-turn-helix protein): Juvenile myoclonic epilepsy (ORPHA:307, frequent)
- CTBP1 (C-terminal binding protein 1): Wolf-Hirschhorn syndrome (ORPHA:280, very frequent)
- IL17RC (interleukin 17 receptor C): Chronic mucocutaneous candidiasis (ORPHA:1334, very frequent)
- IL17RA (interleukin 17 receptor A): Chronic mucocutaneous candidiasis (ORPHA:1334, very frequent)
- CHST14 (carbohydrate sulfotransferase 14): Ehlers-Danlos syndrome, musculocontractural type 1 (OMIM:601776)
- CLCN2 (chloride voltage-gated channel 2): Juvenile myoclonic epilepsy (ORPHA:307, frequent)
- PIGG (phosphatidylinositol glycan anchor biosynthesis class G (EMM blood group)): Wolf-Hirschhorn syndrome (ORPHA:280, very frequent)
- EFHC1 (EF-hand domain containing 1): Juvenile myoclonic epilepsy (ORPHA:307, frequent); Juvenile absence epilepsy (ORPHA:1941, frequent)
- KCNQ3 (potassium voltage-gated channel subfamily Q member 3): Juvenile myoclonic epilepsy (ORPHA:307, frequent)
- GABRD (gamma-aminobutyric acid type A receptor subunit delta): Juvenile myoclonic epilepsy (ORPHA:307, frequent)
- CILK1 (ciliogenesis associated kinase 1): Juvenile myoclonic epilepsy (ORPHA:307, frequent)
- CLEC7A (C-type lectin domain containing 7A): Chronic mucocutaneous candidiasis (ORPHA:1334, very frequent)
- CACNB4 (calcium voltage-gated channel auxiliary subunit beta 4): Juvenile myoclonic epilepsy (ORPHA:307, frequent)
- GABRA1 (gamma-aminobutyric acid type A receptor subunit alpha1): Juvenile myoclonic epilepsy (ORPHA:307, frequent)

Phenotype: Abnormality of the mouth
An abnormality of the mouth.
Identifier: HP:0000153
Synonyms: Abnormal mouth
Parent terms: is a Abnormality of the face
Child terms with annotated genes: Abnormality of the tongue (487); Abnormality of the dentition (978); Abnormal oral physiology (706); Abnormal oral morphology (2325)
